# Pachyonychia Congenita

Organism: Homo sapiens
Source: Harmonizome dataset DisGeNET Gene-Disease Associations
Set type: disease
Association: gene-disease associations curated from genetic association studies
Measurement: genetic association by data aggregation from genome-wide association and other genetic association studies

OMIM mapping confirmed by DO. [SN]. (Human Disease Ontology, DOID_0050449)

Genes (212):
ABCB1, ACO2, ADIPOQ, AHSA1, AIMP2, AKT1, ALOX15B, ALPI, ALPP, ANG, ANGPT1, APRT, AQP5, AR, ATF3, ATN1, B3GNT2, BAG3, BCL2, BLID, BRCA2, BTG2, CA1, CALM1, CALM2,
CALM3, CASP3, CASP8AP2, CAT, CCL2, CCL26, CCNA2, CCND1, CCT4, CD151, CD44, CD47, CD69, CDK2, CDKN1A, CDKN3, CHGA, CLU, CNR1, COL11A2, CRK, CRTC2, CTNNB1, CXCL8, CXCR4,
DAG1, DHRS7, DKK3, DMP1, DNMT1, DPT, EFEMP2, EGFR, ENO1, EPHB2, EPHB4, ERBB2, ESR1, ESR2, FBN1, FLG, FOLH1, FOXO1, GABPA, GHRH, GJA1, GJB2, GLI2, GORASP1, GPC1,
GPX4, GRAP2, GRP, GRPR, GZMB, HGF, HIF1A, HIVEP1, HMOX1, HPSE, HSPA4, HSPA5, HSPB1, HSPB2, HSPB3, IAPP, IGF1, IGF2, IL2, IL6, INSL3, ITGB3, KDM4A, KDR, KLK2,
KLK3, KLKB1, KRT1, KRT10, KRT16, KRT17, KRT6A, KRT6B, KRT6C, KRT80, KRT9, LONP1, MAGT1, MAP2K7, MAPK1, MAPK14, MAPK3, MAPK8, MBL2, MCL1, MDK, MDM2, MEF2A, MET, MFAP1,
MIA, MME, MMP2, MMP9, MSLN, MTOR, NFE2L2, NPEPPS, NPRL2, NR4A3, NSD2, NTS, NTSR1, OSCP1, PAEP, PARP1, PIK3CA, PIK3CB, PIK3CD, PIK3CG, PIM1, PLAG1, PLAU, PLK1, PNN,
PNOC, PNP, POLDIP2, PPARG, PPP5C, PPT1, PRG2, PRKAA1, PRKAA2, PRKAB1, PRL, PROS1, PSAT1, PTEN, RELA, REXO1, RIPOR2, RNF19A, ROCK2, RORC, RRM2B, RTN4R, RUNX2, SCGB1A1, SERPINA1,
SERPINF1, SKI, SLC12A9, SLC16A3, SLC16A4, SLC39A9, SLURP1, SMPD3, SOCS1, SOX2, SPP1, SRPX, SRY, STAT3, SULF2, SYT1, TAC1, TACSTD2, TBC1D9, TEP1, TFIP11, TFRC, TGFB1, THOC1, TM7SF2,
TNF, TNFAIP8, TNFRSF11A, TNFSF10, TNFSF11, TP53, VEGFA, VIM, VIP, WNK1, YAP1, ZFP42

Link: https://www.disgenet.org/browser/0/1/0/C0265334
